Enteroviral dermatomyositis syndrome
Homo sapiens, Human Phenotype Ontology gene annotations

Identifier: HP:0003729
Parent terms: is a Recurrent enteroviral infections

Genes with this phenotype in their diseases (1):
- BTK (Bruton tyrosine kinase): Bruton-type agammaglobulinemia (OMIM:300755); isolated growth hormone deficiency type III (OMIM:307200)
